Relations of Homo sapiens NHERF2 in curated interaction databases, through Pathway Commons

NHERF2 interacts with ABCC4 (BioGRID) [PMID 18045536, 33961781]; ACE2 (IntAct/BioGRID) [PMID 34835087, 888800000366]; ACOX1 (BioGRID) [PMID 33961781]; ACTN1 (IntAct/BioGRID) [PMID 27173435]; ACTN4 (IntAct/BioGRID/HPRD) [PMID 11948184, 27173435]; ADORA2B (BioGRID/HPRD) [PMID 12080047]; ADRB2 (BIND/BioGRID/HPRD) [PMID 9671706, 23798571]; AHCY (IntAct) [PMID 28877994]; AHI1 (IntAct/BioGRID) [PMID 27173435]; AKAP1 (BioGRID) [PMID 33961781]; ANXA11 (BioGRID) [PMID 26344197]; ANXA2 (IntAct) [PMID 22587461]; ARHGAP11A (IntAct/BioGRID) [PMID 32203420]; ARHGAP17 (BioGRID) [PMID 33961781]; ARHGAP44 (IntAct/BioGRID) [PMID 27173435, 33961781]; ARHGEF6 (IntAct/BioGRID) [PMID 27173435, 33961781]; ARHGEF7 (BioGRID) [PMID 33961781]; ARRB2 (BioGRID) [PMID 33961781]; ATP2B2 (BIND/IntAct/HPRD) [PMID 11786550]; ATP7A (BioGRID) [PMID 33961781]; ATXN2L (BioGRID) [PMID 26344197]; BAIAP2 (BioGRID) [PMID 33961781]; BRPF3 (BioGRID) [PMID 31753913]; BTBD1 (BioGRID) [PMID 33961781]; CACYBP (BioGRID) [PMID 33961781].
NHERF2 interacts with CD40 (BioGRID) [PMID 33961781]; CDH1 (BioGRID) [PMID 25468996]; CDH23 (IntAct/BioGRID) [PMID 27173435]; CFTR (BIND/IntAct/BioGRID/HPRD) [PMID 10893422, 12369822, 16203867, 17110338, 26618866, 28360110 and 2 more]; CHN2 (BioGRID) [PMID 32203420]; COLEC12 (BioGRID) [PMID 33961781]; COPS2 (BioGRID) [PMID 33961781]; COPS3 (BioGRID) [PMID 33961781]; COPS4 (BioGRID) [PMID 33961781]; COPS5 (BioGRID) [PMID 33961781]; COPS6 (BioGRID) [PMID 33961781]; COPS7A (BioGRID) [PMID 33961781]; COPS7B (BioGRID) [PMID 33961781]; COPS8 (IntAct/BioGRID) [PMID 27173435]; CTNNA1 (IntAct/BioGRID) [PMID 27173435]; CTNNB1 (IntAct/BioGRID) [PMID 27173435]; CTTN (IntAct) [PMID 28877994]; DDX39A (BioGRID) [PMID 32393512]; DLGAP4 (IntAct/BioGRID) [PMID 32296183]; DPH1 (BioGRID) [PMID 33961781]; DPH2 (BioGRID) [PMID 33961781]; DTL (BioGRID) [PMID 33961781]; E2F4 (BioGRID) [PMID 35253629]; ESR1 (IntAct/BioGRID) [PMID 31527615]; EZR (IntAct/BioGRID/HPRD) [PMID 9748260, 12080047, 23414517, 33961781].
NHERF2 interacts with FAM133A (BioGRID) [PMID 33961781]; FAM53B (BioGRID) [PMID 27173435]; FOXC1 (BioGRID) [PMID 33961781]; FRYL (BioGRID) [PMID 33961781]; G6PC3 (BioGRID) [PMID 33961781]; GINS1 (BioGRID) [PMID 33961781]; GIT1 (BioGRID) [PMID 33961781]; GIT2 (BioGRID) [PMID 33961781]; GRM2 (BioGRID) [PMID 28392297]; GRM3 (BioGRID) [PMID 28392297]; GTF2E2 (IntAct/BioGRID) [PMID 28514442]; HRAS (BioGRID) [PMID 22939629]; ITSN1 (IntAct/BioGRID) [PMID 32203420]; KCNJ1 (BIND/BioGRID/HPRD) [PMID 14604981]; KCNK3 (IntAct) [PMID 36012204]; KCTD10 (BioGRID) [PMID 33961781]; KCTD17 (BioGRID) [PMID 33961781]; KCTD2 (BioGRID) [PMID 33961781]; KCTD3 (BioGRID) [PMID 33961781]; KCTD5 (IntAct/BioGRID) [PMID 27173435, 33961781]; KIF3A (IntAct/BioGRID) [PMID 27173435]; KIF3B (IntAct/BioGRID) [PMID 27173435]; KIFAP3 (IntAct/BioGRID) [PMID 27173435]; KLHL24 (BioGRID) [PMID 33961781]; KRAS (IntAct/BioGRID) [PMID 30194290, 34079125].
NHERF2 interacts with LGALS1 (BioGRID) [PMID 33961781]; LGALS9 (IntAct/BioGRID) [PMID 26186194, 28514442, 33961781]; LPAR1 (HPRD) [PMID 16203867]; LPAR2 (IntAct/BioGRID/HPRD) [PMID 15143197, 16203867, 19293149]; LPP (BioGRID) [PMID 33961781]; LSM12 (BioGRID) [PMID 26344197]; MAP1LC3B (BioGRID) [PMID 33545068]; MAPK12 (BioGRID) [PMID 33961781]; MARS2 (BioGRID) [PMID 26344197]; MCC (IntAct/BioGRID) [PMID 19555689, 33961781]; MRAP2 (IntAct/BioGRID) [PMID 28514442]; NAPA (IntAct) [PMID 28877994]; NAPG (IntAct) [PMID 28877994]; NDUFV1 (BioGRID) [PMID 26344197]; NHERF1 (BioGRID/HPRD) [PMID 16456542, 33961781]; NPC2 (BioGRID) [PMID 22939629]; NRAS (IntAct) [PMID 30194290]; NUDT19 (BioGRID) [PMID 22939629]; NUDT5 (IntAct/BioGRID) [PMID 27173435]; NUSAP1 (BioGRID) [PMID 22939629]; OR52B2 (BioGRID) [PMID 33961781]; OTUD7B (IntAct/BioGRID) [PMID 19615732]; OTULIN (BioGRID) [PMID 33961781, 37589075]; P2RY1 (HPRD) [PMID 9671706]; PAK1 (BioGRID) [PMID 33961781].
NHERF2 interacts with PAK2 (BioGRID) [PMID 33961781]; PAN2 (BioGRID) [PMID 33961781]; PAN3 (BioGRID) [PMID 33961781]; PDGFRB (IntAct/BioGRID/HPRD) [PMID 16456542]; PDPK1 (BioGRID/HPRD) [PMID 12387817]; PDZK1 (BioGRID) [PMID 14531806]; PFN1 (BioGRID) [PMID 33596420]; PHGDH (IntAct) [PMID 28877994]; PHLPP1 (IntAct/BioGRID) [PMID 19615732, 27880917, 33961781]; PHLPP2 (IntAct/BioGRID) [PMID 19615732, 27880917, 33961781]; PIBF1 (IntAct/BioGRID) [PMID 27173435]; PLCB2 (BioGRID) [PMID 10748023]; PLCB3 (BioGRID/HPRD) [PMID 10748023, 33961781]; PLEKHA4 (BioGRID) [PMID 31091453]; PLEKHA7 (IntAct) [PMID 28877994]; PLEKHG4 (IntAct/BioGRID) [PMID 32203420]; PODXL (BioGRID/HPRD) [PMID 11457882, 11997330, 15642748, 33961781, 35271311]; PODXL2 (BioGRID) [PMID 33961781]; PPP2R3A (BioGRID) [PMID 33961781]; PPT1 (BioGRID) [PMID 22939629]; PRKACA (HPRD) [PMID 12954600]; PRKCA (BioGRID) [PMID 12954600]; PRKD1 (IntAct/BioGRID) [PMID 27173435, 33961781]; PRKD2 (BioGRID) [PMID 33961781]; PRNP (BioGRID) [PMID 36543142].
NHERF2 interacts with PSMF1 (BioGRID) [PMID 33961781]; PTEN (IntAct/BioGRID/HPRD) [PMID 16456542]; PTGR3 (BioGRID) [PMID 33961781]; PTH1R (BioGRID/HPRD) [PMID 12075354]; PTPRQ (IntAct) [PMID 27173435]; RAB11A (BioGRID) [PMID 34079125, 37232246]; RAB25 (BioGRID) [PMID 37232246]; RDX (BioGRID/HPRD) [PMID 12499563, 33961781]; RHOB (BioGRID) [PMID 34079125]; RIPOR3 (BioGRID) [PMID 33961781]; RNF41 (BioGRID) [PMID 33961781]; RPL29 (BioGRID) [PMID 22939629]; RPN1 (IntAct) [PMID 28877994]; RPRD1B (IntAct) [PMID 28877994]; RPS28 (IntAct/BioGRID) [PMID 27173435]; RPS6KA1 (BioGRID) [PMID 30726710]; RPS6KA3 (BioGRID) [PMID 33961781]; RPSA (IntAct) [PMID 28877994]; RRBP1 (IntAct) [PMID 28877994]; RRM2B (BioGRID) [PMID 33961781]; RSPRY1 (IntAct) [PMID 28877994]; RTN4 (BioGRID) [PMID 22939629]; SAFB (IntAct) [PMID 28877994]; SDC4 (IntAct) [PMID 28877994]; SEC13 (IntAct) [PMID 28877994].
NHERF2 interacts with SEC23A (IntAct) [PMID 28877994]; SEC23B (IntAct) [PMID 28877994]; SEC24C (IntAct) [PMID 28877994]; SEH1L (IntAct) [PMID 28877994]; SEMA7A (IntAct) [PMID 28877994]; SEPHS1 (IntAct) [PMID 28877994]; SEPTIN11 (BioGRID) [PMID 22939629]; SEPTIN2 (IntAct) [PMID 28877994]; SEPTIN7 (IntAct) [PMID 28877994]; SERPINH1 (IntAct) [PMID 28877994]; SET (IntAct) [PMID 28877994]; SETD1A (IntAct) [PMID 28877994]; SF1 (IntAct) [PMID 28877994]; SFPQ (IntAct) [PMID 28877994]; SGF29 (IntAct) [PMID 28877994]; SGK1 (BioGRID/HPRD) [PMID 11751930, 12387817]; SGK3 (HPRD) [PMID 11751930]; SGTA (IntAct) [PMID 28877994]; SH3GL1 (IntAct) [PMID 28877994]; SH3KBP1 (IntAct) [PMID 28877994]; SHKBP1 (IntAct/BioGRID) [PMID 28877994, 33961781]; SIAH1 (IntAct/HPRD) [PMID 12421809]; SIN3A (BioGRID) [PMID 22939629]; SIPA1L3 (IntAct) [PMID 28877994]; SLBP (IntAct) [PMID 28877994].
NHERF2 interacts with SLC13A1 (BioGRID) [PMID 18407958]; SLC1A1 (BioGRID) [PMID 33961781]; SLC22A4 (HPRD) [PMID 15553237]; SLC22A5 (HPRD) [PMID 15553237]; SLC22A9 (HPRD) [PMID 15553237]; SLC26A3 (IntAct/BioGRID) [PMID 12369822]; SLC26A6 (IntAct) [PMID 12444019]; SLC26A9 (IntAct) [PMID 28360110]; SLC34A1 (HPRD) [PMID 11099500]; SLC4A7 (BioGRID) [PMID 33961781]; SLC9A3 (BioGRID/HPRD) [PMID 9748260]; SLCO1A2 (HPRD) [PMID 15553237]; SLCO3A1 (HPRD) [PMID 15553237]; SMAD3 (IntAct/BioGRID) [PMID 18729074]; SMARCA2 (BioGRID) [PMID 22939629]; SMARCAL1 (BioGRID) [PMID 33961781]; SMN1 (IntAct) [PMID 28877994]; SMN2 (IntAct) [PMID 28877994]; SMTN (IntAct) [PMID 28877994]; SNRNP70 (IntAct) [PMID 28877994]; SNW1 (IntAct) [PMID 28877994]; SNX9 (IntAct) [PMID 28877994]; SORBS1 (IntAct) [PMID 28877994]; SORBS2 (IntAct) [PMID 28877994]; SPINT1 (IntAct) [PMID 28877994].
NHERF2 interacts with SPTAN1 (IntAct) [PMID 28877994]; SPTBN1 (IntAct) [PMID 28877994]; SQSTM1 (IntAct) [PMID 28877994]; SRC (IntAct) [PMID 28877994]; SRRM2 (IntAct) [PMID 28877994]; SRRT (IntAct) [PMID 28877994]; SRY (IntAct/HPRD) [PMID 9054412, 16166090]; SSR1 (IntAct) [PMID 28877994]; STEAP2 (BioGRID) [PMID 33961781]; STOML2 (IntAct) [PMID 28877994]; STON2 (IntAct) [PMID 28877994]; TACO1 (BioGRID) [PMID 22939629]; TAFAZZIN (HPRD) [PMID 11118213]; TBC1D10A (IntAct/BioGRID/HPRD) [PMID 11285285, 33961781]; TCHHL1 (BioGRID) [PMID 33961781]; TMA16 (IntAct/BioGRID) [PMID 28514442]; TOMM40 (BioGRID) [PMID 22939629, 26344197]; TRAF4 (IntAct/BioGRID) [PMID 32296183]; TRIM67 (BioGRID) [PMID 36215168]; TRIP6 (BioGRID) [PMID 19293149]; TST (BioGRID) [PMID 22939629]; TUSC3 (IntAct/BioGRID) [PMID 28514442]; UBE2M (BioGRID) [PMID 22939629]; USH1C (IntAct/BioGRID) [PMID 27173435]; WASF3 (IntAct/BioGRID) [PMID 28514442].
NHERF2 interacts with WWP2 (IntAct/BioGRID) [PMID 32296183]; WWTR1 (IntAct/BioGRID/HPRD) [PMID 11118213, 33961781]; YAP1 (IntAct/BioGRID) [PMID 16166090, 24255178, 25796446, 27173435, 30472188, 33961781]; ZBED1 (BioGRID) [PMID 33961781]; ZFAND1 (BioGRID) [PMID 35831314]; ZRANB1 (BioGRID) [PMID 35944360].
NHERF2 is in a complex with ACTN4 (CORUM) [PMID 11948184]; EZR (CORUM) [PMID 25807495]; IQCJ-SCHIP1 (CORUM) [PMID 25807495]; LPAR2 (CORUM) [PMID 15143197, 19293149]; PLCB3 (CORUM) [PMID 15143197]; SCHIP1 (CORUM) [PMID 25807495]; SLC9A3 (CORUM) [PMID 11948184]; TRIP6 (CORUM) [PMID 19293149].